microRNA set: SNORD17
Species: Homo sapiens
Database: miEAA, NPInter precursor

microRNAs (3):
hsa-mir-222 hsa-mir-148a hsa-mir-148b
